Organism: Homo sapiens
Source: CellMarker 2.0
Tissue: Prostate
Condition: normal

Marker genes (1):
- PSCA (prostate stem cell antigen): experiment (PMID 12496358)

Cell type: Late transit-amplifying prostate epithelial cell, Prostate
Cell Ontology: CL:0002231
Papers: Prostate stem cell antigen is a marker of late intermediate prostate epithelial cells. Molecular cancer research : MCR 2002 (PMID 12496358)
